# negative regulation of intracellular steroid hormone receptor signaling pathway

Organism: Homo sapiens
Source: miEAA, miRPathDB GO Biological process mature

microRNAs (8):
hsa-miR-146a-5p hsa-miR-34a-3p hsa-miR-2277-5p hsa-miR-133b hsa-miR-21-5p hsa-miR-34a-5p hsa-miR-6889-5p hsa-miR-128-1-5p
